Organism: Escherichia coli K-12
Source: Gene Ontology annotations
Aspect: molecular function
Evidence codes: IEA electronic annotation

Genes annotated directly (1):
- ridA (enamine/imine deaminase, redox-regulated chaperone): enables, IEA

GO term: 2-iminobutanoate/2-iminopropanoate deaminase activity
Catalyzes the hydrolytic deamination of imine intermediates formed by several types of pyridoxal-5'-phosphate-dependent dehydratases, such as EC 4.3.1.19 and EC 4.3.1.17.
Identifier: GO:0120241
Parent terms: is a deaminase activity
Child terms with annotated genes: 2-iminobutanoate deaminase activity (1); 2-iminopropanoate deaminase activity (1)
